Organism: Mus musculus
Source: Gene Ontology annotations
Aspect: biological process
Evidence codes: IBA biological aspect of ancestor; IEA electronic annotation; ISO sequence orthology; ISS sequence or structural similarity

Genes annotated directly (8):
- Cdk7 (cyclin dependent kinase 7): involved in, ISS; IBA; IEA; ISO
- Ercc3 (excision repair cross-complementing rodent repair deficiency, complementation group 3): involved in, IEA; IBA; ISO
- Gtf2b (general transcription factor IIB): involved in, ISS; IEA; ISO
- Gtf2f1 (general transcription factor IIF, polypeptide 1): involved in, IEA; IBA; ISO
- Gtf2f2 (general transcription factor IIF, polypeptide 2): involved in, IEA; IBA; ISO
- Taf2 (TATA-box binding protein associated factor 2): involved in, IBA; ISO
- Taf4 (TATA-box binding protein associated factor 4): involved in, IBA; ISO
- Taf5 (TATA-box binding protein associated factor 5): involved in, IBA; ISO

Genes annotated directly: involved in, ISO (7):
- Elobl (elongin B-like)
- Gtf2h1 (general transcription factor II H, polypeptide 1)
- Maz (MYC-associated zinc finger protein (purine-binding transcription factor))
- Polr2a (polymerase (RNA) II (DNA directed) polypeptide A)
- Polr2c (polymerase (RNA) II (DNA directed) polypeptide C)
- Polr2k (polymerase (RNA) II (DNA directed) polypeptide K)
- Polr2l (polymerase (RNA) II (DNA directed) polypeptide L)

Genes annotated directly: involved in, IBA; IEA; ISO (7):
Polr2d Taf10 Ccnh Polr2b Mnat1 Polr2i Polr2g

Genes annotated directly: involved in, IEA (5):
Taf11 Taf7l Taf7l2 Taf6l Gtf2h5

Genes annotated directly: involved in, IEA; ISO (12):
Eloa, Elob, Eloc, Ercc2, Gtf2a2, Polr2e, Polr2f, Polr2h, Polr2m, Taf12, Taf6, Taf7

Genes annotated directly: involved in, IBA (6):
- Med8 (mediator complex subunit 8)
- Gtf2h4 (general transcription factor II H, polypeptide 4)
- Gtf2h3 (general transcription factor IIH, polypeptide 3)
- Gtf2h2 (general transcription factor II H, polypeptide 2)
- Taf4b (TATA-box binding protein associated factor 4b)
- Taf8 (TATA-box binding protein associated factor 8)

Genes annotated directly: involved in, IEA; IBA (4):
Gtf2e2, Gtf2a1, Gtf2e1, Gtf2a1l

Further genes annotated to more specific terms (108):
- Med24 (mediator complex subunit 24)
- Med10 (mediator complex subunit 10)
- Apobec1 (apolipoprotein B mRNA editing enzyme, catalytic polypeptide 1)
- Kdm2a (lysine (K)-specific demethylase 2A)
- Ints14 (integrator complex subunit 14)
- Trmt112 (tRNA methyltransferase 11-2)
- Ints2 (integrator complex subunit 2)
- Med27 (mediator complex subunit 27)
- Taf3 (TATA-box binding protein associated factor 3)
- Ints10 (integrator complex subunit 10)
- Ints13 (integrator complex subunit 13)
- Trp53 (transformation related protein 53)
- Smarca4 (SWI/SNF related, matrix associated, actin dependent regulator of chromatin, subfamily a, member 4)
- Znhit1 (zinc finger, HIT domain containing 1)
- Armc5 (armadillo repeat containing 5)
- Med7 (mediator complex subunit 7)
- Setd1a (SET domain containing 1A)
- Ints9 (integrator complex subunit 9)
- Rbm14 (RNA binding motif protein 14)
- Apex1 (apurinic/apyrimidinic endonuclease 1)
- Macroh2a1 (macroH2A.1 histone)
- Cul3 (cullin 3)
- Apobec2 (apolipoprotein B mRNA editing enzyme, catalytic polypeptide 2)
- Taf9 (TATA-box binding protein associated factor 9)
- Fam47e (family with sequence similarity 47, member E)
- Egr1 (early growth response 1)
- Tet1 (tet methylcytosine dioxygenase 1)
- Glyr1 (glyoxylate reductase 1 homolog (Arabidopsis))
- Arid5b (AT-rich interaction domain 5B)
- Med26 (mediator complex subunit 26)
- Tbp (TATA box binding protein)
- Med14 (mediator complex subunit 14)
- Mir744 (microRNA 744)
- Hemk2 (HemK methyltransferase 2, ETF1 glutamine and histone H4 lysine)
- Med11 (mediator complex subunit 11)
- Nr3c1 (nuclear receptor subfamily 3, group C, member 1)
- Med21 (mediator complex subunit 21)
- Aicda (activation-induced cytidine deaminase)
- Men1 (multiple endocrine neoplasia 1)
- Med25 (mediator complex subunit 25)
- Kdm1b (lysine (K)-specific demethylase 1B)
- Med4 (mediator complex subunit 4)
- Ints12 (integrator complex subunit 12)
- Med17 (mediator complex subunit 17)
- Med28 (mediator complex subunit 28)
- Spi1 (Spi-1 proto-oncogene)
- Sphk2 (sphingosine kinase 2)
- Ep300 (E1A binding protein p300)
- Med20 (mediator complex subunit 20)
- Ints3 (integrator complex subunit 3)
- Ints11 (integrator complex subunit 11)
- Rbx1 (ring-box 1)
- Ogg1 (8-oxoguanine DNA-glycosylase 1)
- Med18 (mediator complex subunit 18)
- Dpy30 (dpy-30, histone methyltransferase complex regulatory subunit)
- Atf2 (activating transcription factor 2)
- Med30 (mediator complex subunit 30)
- Prmt3 (protein arginine N-methyltransferase 3)
- Med16 (mediator complex subunit 16)
- Ints6 (integrator complex subunit 6)
- Taf1 (TATA-box binding protein associated factor 1)
- Med19 (mediator complex subunit 19)
- Med31 (mediator complex subunit 31)
- Sirt7 (sirtuin 7)
- Vps72 (vacuolar protein sorting 72)
- Med23 (mediator complex subunit 23)
- Sgf29 (SAGA complex associated factor 29)
- Ints4 (integrator complex subunit 4)
- Phf2 (PHD finger protein 2)
- Med22 (mediator complex subunit 22)
- Med9 (mediator complex subunit 9)
- Ints15 (integrator complex subunit 15)
- Kat8 (K(lysine) acetyltransferase 8)
- Med29 (mediator complex subunit 29)
- Esr1 (estrogen receptor 1 (alpha))
- Ctcfl (CCCTC-binding factor like)
- Taf13 (TATA-box binding protein associated factor 13)
- Smarcd1 (SWI/SNF related BAF chromatin remodeling complex subunit D1)
- Myocd (myocardin)
- Atad2b (ATPase family, AAA domain containing 2B)
- Tet2 (tet methylcytosine dioxygenase 2)
- Smarcb1 (SWI/SNF related BAF chromatin remodeling complex subunit B1)
- Pabpc1l (poly(A) binding protein, cytoplasmic 1-like)
- Wdr5 (WD repeat domain 5)
- Dr1 (down-regulator of transcription 1)
- Ints7 (integrator complex subunit 7)
- Rbbp5 (retinoblastoma binding protein 5, histone lysine methyltransferase complex subunit)
- Lcor (ligand dependent nuclear receptor corepressor)
- Atad2 (ATPase family, AAA domain containing 2)
- Padi2 (peptidyl arginine deiminase, type II)
- Ppp2ca (protein phosphatase 2 (formerly 2A), catalytic subunit, alpha isoform)
- Ints8 (integrator complex subunit 8)
- Zmpste24 (zinc metallopeptidase, STE24)
- Tet3 (tet methylcytosine dioxygenase 3)
- Usp21 (ubiquitin specific peptidase 21)
- Kat7 (K(lysine) acetyltransferase 7)
- Ash2l (ASH2 like histone lysine methyltransferase complex subunit)
- Brd7 (bromodomain containing 7)
- Med1 (mediator complex subunit 1)
- Wbp2 (WW domain binding protein 2)
- 4930402K13Rik (RIKEN cDNA 4930402K13 gene)
- Med6 (mediator complex subunit 6)
- Ppp2r1a (protein phosphatase 2, regulatory subunit A, alpha)
- Kmt2a (lysine (K)-specific methyltransferase 2A)
- Ints1 (integrator complex subunit 1)
- Kdm5a (lysine demethylase 5A)
- Ints5 (integrator complex subunit 5)
- Med15 (mediator complex subunit 15)

GO term: transcription initiation at RNA polymerase II promoter
A transcription initiation process that takes place at a RNA polymerase II gene promoter. Messenger RNAs (mRNA) genes, as well as some non-coding RNAs, are transcribed by RNA polymerase II.
Identifier: GO:0006367
Synonyms: transcription initiation from Pol II promoter; transcription initiation from RNA polymerase II promoter
Parent terms: is a DNA-templated transcription initiation; part of transcription by RNA polymerase II
Child terms with annotated genes: transcriptional start site selection at RNA polymerase II promoter (1); transcription initiation-coupled chromatin remodeling (56); RNA polymerase II preinitiation complex assembly (51); RNA polymerase II transcription initiation surveillance (21)
